Organism: Candida albicans SC5314
Source: Gene Ontology annotations
Aspect: biological process
Evidence codes: IBA biological aspect of ancestor; IEA electronic annotation; IGI genetic interaction; IMP mutant phenotype

Genes annotated directly (5):
- BAT21 (branched-chain-amino-acid transaminase): acts upstream of or within, IEA
- ILV3 (dihydroxy-acid dehydratase): acts upstream of or within, IEA
- LEU2 (3-isopropylmalate dehydrogenase): acts upstream of or within, IMP PMID:2976118; IMP PMID:1879944; IMP PMID:20737428; IGI with RefSeq:NP_414615 | involved in, IBA
- LEU4 (2-isopropylmalate synthase): involved in, IBA
- LEU42 (Leu42p): acts upstream of or within, IEA | involved in, IBA

GO term: L-leucine biosynthetic process
The chemical reactions and pathways resulting in the formation of L-leucine, 2-amino-4-methylpentanoic acid.
Identifier: GO:0009098
Synonyms: L-leucine anabolism; L-leucine biosynthesis; L-leucine formation; L-leucine synthesis
Parent terms: is a L-leucine metabolic process; is a pyruvate family amino acid biosynthetic process; is a branched-chain amino acid biosynthetic process
